Glycogenosis, Type III. Cori Disease, Debrancher Glycogenosis
Rattus norvegicus, SMPDB, Enrichment Map gene sets

Identifier: SMP0120617
Note: members projected from human orthologs

Genes (3):
Gpi, Gusb, Ugt8
